Gene list: Protein-RNA Complex Assembly (GO:0022618)
Species: Homo sapiens
Database: Enrichr library GO Biological Process 2026
Set type: genes annotated to a Gene Ontology biological process
Resource: http://www.geneontology.org/

Genes (170):
ZRSR2, RBM5, BOP1, PUF60, MTIF2, NOP2, LSM2, AGO3, GEMIN8, LSM4, CELF1, USP39, LSM8, SF3A2, TXNL4B, CELF5, SF3B4, CENATAC, PRPF31, AGO2, CELF4, LSM6, SF3B1, CLNS1A, PRMT5,
EIF3B, SNRNP27, SRPK3, SNRNP35, PRPF8, COIL, SETX, SCNM1, ABT1, SNRPA1, ISY1, EIF3C, MRM2, EIF5, EIF2S2, RRS1, DHX29, SNRPB2, SNRNP40, RPSA2, CLP1, DDX1, SNRNP70, FAU, TSSC4,
SNRPE, RBM42, PRKRA, RPSA, SMN1, ADAR, CELF3, SNRPC, NOP53, MDN1, GCFC2, NOL3, SCAF11, SNRPD3, SRSF5, DDX39B, ERAL1, MCTS2, HSP90AB1, TGS1, SART1, TARBP2, RSRP1, SF3B3, RPS14,
PRPF19, EIF2D, WDR77, GEMIN7, PRP4K, NCBP1, DDX20, BRIX1, SNRPG, AGO4, PDCD7, RPL11, TXNL4A, EIF3J, SNRPD1, PTGES3, GEMIN5, CELF6, DHX9, U2AF2, EIF3E, LUC7L2, AGO1, DDX23, EIF6,
GEMIN6, SRSF9, SF3B5, EIF2S3B, PRPF18, SRSF10, GEMIN2, EIF3A, RRP7A, SNRPF, XRCC5, SF3A1, EIF3K, SNRPA, CELF2, SNRNP48, PWP2, SHQ1, SF3B6, EIF3L, PRPF4, LUC7L, LSM7, SNRNP25, SRPK2,
GEMIN4, EIF3M, HSP90AA1, SART3, AAR2, EIF3F, RPL10L, SF3B2, YTHDC1, SNRPD2, NVL, LSM5, EIF3G, PHF5A, EIF3I, PRPF3, SF3A3, SRSF6, SNRNP200, ZMAT5, LUC7L3, STRAP, PRKDC, RPS19, EIF2S3,
DENR, XAB2, NAF1, SNU13, RPL5, CRNKL1, MCTS1, SF1, SRPK1, DICER1, PRPF6, PRMT7, SNRPB, EIF3D, KHDC4, LSM3, RPS28, SRSF1, EFTUD2, EIF3H
